mitochondrial small ribosomal subunit (GO:0005763)
Caenorhabditis elegans, WormEnrichr library GO Cellular Component 2018

Set type: genes annotated to a Gene Ontology cellular component

Genes (22):
- dap-3 (Small ribosomal subunit protein mS29)
- iglr-2 (Immunoglobulin domain and leucine-rich repeat-containing protein 2)
- metl-17 (Methyltransferase-like protein 17, mitochondrial)
- mrps-11 (Ribosomal protein S11)
- mrps-12 (Small ribosomal subunit protein uS12m)
- mrps-14 (Small ribosomal subunit protein uS14m)
- mrps-15 (Small ribosomal subunit protein uS15m)
- mrps-16 (Small ribosomal subunit protein bS16m)
- mrps-17 (Small ribosomal subunit protein uS17m)
- mrps-18.C (28S ribosomal protein S18c, mitochondrial)
- mrps-18A (28S ribosomal protein S18a, mitochondrial)
- mrps-18B (28S ribosomal protein S18-2, mitochondrial)
- mrps-2 (Small ribosomal subunit protein uS2m)
- mrps-21 (Mitochondrial Ribosomal Protein, Small)
- mrps-22 (Mitochondrial Ribosomal Protein, Small)
- mrps-24 (Small ribosomal subunit protein uS3m)
- mrps-28 (Mitochondrial Ribosomal Protein, Small)
- mrps-35 (Small ribosomal subunit protein mS35 mitochondrial conserved domain-containing protein)
- mrps-5 (Small ribosomal subunit protein uS5m)
- mrps-6 (Small ribosomal subunit protein bS6m)
- mrps-7 (Small ribosomal subunit protein uS7m)
- mrps-9 (Small ribosomal subunit protein uS9m)
